Organism: Homo sapiens
Source: DisGeNET, all sources
Class: Neoplastic Process

Score below 0.1, mostly text-mined (25):
- CDKN2A (cyclin dependent kinase inhibitor 2A)
- H3P10 (H3 histone pseudogene 10)
- PIK3CA (phosphatidylinositol-4,5-bisphosphate 3-kinase catalytic subunit alpha)
- CTNNB1 (catenin beta 1)
- PIK3CB (phosphatidylinositol-4,5-bisphosphate 3-kinase catalytic subunit beta)
- PIK3CD (phosphatidylinositol-4,5-bisphosphate 3-kinase catalytic subunit delta)
- PIK3CG (phosphatidylinositol-4,5-bisphosphate 3-kinase catalytic subunit gamma)
- PARP1 (poly(ADP-ribose) polymerase 1)
- AZGP1 (alpha-2-glycoprotein 1, zinc-binding)
- COL11A2 (collagen type XI alpha 2 chain)
- EGFR (epidermal growth factor receptor)
- EZH2 (enhancer of zeste 2 polycomb repressive complex 2 subunit)
- HRAS (HRas proto-oncogene, GTPase)
- MMP7 (matrix metallopeptidase 7)
- PTEN (phosphatase and tensin homolog)
- RPA2 (replication protein A2)
- STAT1 (signal transducer and activator of transcription 1)
- TIMP3 (TIMP metallopeptidase inhibitor 3)
- TLR5 (toll like receptor 5)
- TP53 (tumor protein p53)
- UBD (ubiquitin like modifier D)
- CADM1 (cell adhesion molecule 1)
- CD274 (CD274 molecule)
- MIR107 (microRNA 107)
- MIR142 (microRNA 142)

Disease: HPV positive oropharyngeal squamous cell carcinoma
UMLS: C2828150
